plastid-encoded plastid RNA polymerase complex
Arabidopsis thaliana, Gene Ontology annotations

An RNA polymerase complex containing polypeptides encoded by the plastid genome. Plastid-encoded DNA-directed RNA polymerases resemble eubacterial multisubunit RNA polymerases, with a core composed of alpha, beta, and beta-prime subunits. Some forms contain multiple additional subunits. An additional sigma factor subunit is required for promoter recognition.

Identifier: GO:0000427
Parent terms: is a DNA-directed RNA polymerase complex; part of plastid
Aspect: cellular component
Evidence codes: IBA biological aspect of ancestor; IDA direct assay; IEA electronic annotation; IMP mutant phenotype; IPI physical interaction

Genes annotated directly (12):
- AT3G12930 (Lojap-related protein): part of, IPI with FLN1 PMID:27818379
- CRB (chloroplast RNA binding protein): part of, IMP PMID:25161659
- FLN2 (fructokinase-like protein): part of, IMP PMID:24019900
- FSD2 (Fe superoxide dismutase 2): is active in, IDA PMID:34276730
- HSP21 (heat shock protein 21): colocalizes with, IDA PMID:23922206; IBA
- PDE312 (Nucleic acid-binding, OB-fold-like protein): part of, IEA
- PRIN2 (Serine/Threonine-kinase): part of, IMP PMID:25161659; IBA
- PTAC12 (plastid transcriptionally active 12): part of, IDA PMID:21949211
- PTAC14 (plastid transcriptionally active 14): part of, IDA PMID:21949211; IBA
- PTAC5 (plastid transcriptionally active 5): colocalizes with, IDA PMID:23922206
- PTAC6 (plastid transcriptionally active 6): located in, IDA (occurs in chloroplast thylakoid) PMID:35328480 | part of, IDA (occurs in chloroplast) PMID:16326926; IDA (occurs in chloroplast) PMID:31128276; IEA; IBA
- PTAC7 (plastid transcriptionally active7): part of, IDA PMID:23082802; IEA; IBA
